Organism: Homo sapiens
Source: ChEA3 tissue library, heart
Content: genes co-expressed with the factor in samples of this tissue

Co-expressed genes (300):
ASXL3, CEP152, COL19A1, CNTLN, ZNF780A, ZNF254, BTBD3, MBOAT1, RP11-453N18.1, TET1, NPAP1, FAM47E, QSER1, ZNF519, RTTN, TULP4, ZMYM4, CCDC18, LRRC37A4P, LCORL, CFL1P1, IGFL4, RANBP17, CEP192, TIAM2,
CCDC88A, DYRK2, TTC34, DMXL2, ZNF714, DLG2, WDFY3, FAM111B, ZNF462, EPC1, SASS6, CNTRL, POLD3, ERCC6L2, MCM9, ZNF782, TTC21B, ZNF141, GAS2L3, ADGRL3, CDKL5, GABPB1, ZNF418, ZNF625, ZNF571,
SLC22A25, SPIN4, ACVR2A, RP11-255H23.2, CCDC171, ESCO2, ZNF614, RBM26, RBL1, ATAD2B, RLF, MPHOSPH9, CYP46A1, THAP9, BACH2, ZNF660, WRN, DPY19L4, IYD, GPATCH2L, RDH16, EFHC1, PRELID2, ZNF573, SIGLEC8,
XRCC2, ZNF85, UTS2B, ZBTB35, TLN2, MLLT10, GPRASP3, WDR76, APOL4, ZNF549, SPEF2, SLF1, STXBP4, CFAP221, DDHD1, CENPC, TBC1D31, XKR5, TPH2, PTBP2, TIGD1, ZNF530, N4BP2, ZNF43, EPS15P1,
INO80D, CACNB2, MMS22L, ZNF701, C21orf91, KAT6B, EDRF1, ZNF107, UGT1A1, DYNAP, ZNF557, HNRNPA1P14, ARID2, BARD1, ABRAXAS1, E2F8, MIER3, NAB1, CCDC30, NIPBL, RAPGEF6, PSMD10P1, ZNF426, OFD1P17, MRPL42,
FRMD4B, CECR7, MACROD2, ZNF140, B4GALT6, GUCY1A2, AC000367.1, SPICE1, ZFP82, MYO9A, TESPA1, USP6NL, STRBP, OFD1, ZNF678, REST, PXYLP1, MCM8, ERVW-1, ZNF543, HMMR, RP11-10L12.2, ANGEL2, PAPOLB, DHX57,
CSRNP3, MTERF1, CHMP1B2P, FOXP2, FIRRM, PHLPP2, PUS7L, PIK3C3, ZFP14, HSPD1P11, ERBB4, ZNF431, PDS5B, GSTO2, GOLGA2P11, RUNX1T1, ANKRD26, SGO1, AC004076.7, CTD-2554C21.2, INSL4, PATE4, CLEC2D, CENPI, HELB,
ZNF551, RP11-317B17.4, RNF2, HSD17B2, ZNF225, DNAH11, ZKSCAN2, STX17, AKR1B15, CREB1, RP11-575G13.2, USP30, HACE1, HEMK2, EFCAB5, TAS2R15P, RPL7P11, BRAF, JMJD1C, OPRM1, ADAM22, ZNF548, KATNAL2, TUT4, USP3,
ARMCX4, ZNF700, ZNF644, TPM3P9, ZNF569, ZNF480, ANKRD18A, CEP43, MAGI3, ZNF788P, PBX1, SETD2, NCAPD3, CDK6, ABI2, NXNL2, CCND2, NCBP3, STK33, FAM227A, CNOT10, DELEC1, STIM2, NVL, ANLN,
CYB5R5, PEX1, ZNF236, LIN54, CDC14A, EPB41L4A, RSBN1, RP11-1023L17.1, SMAD1, RP11-646I6.3, SERPINA10, CPAP, PRR14L, TTF2, HFM1, MARK1, ZNF559-ZNF177, NEDD4L, PFN1P2, ZNF708, LRRC37A15P, GPR18, ZFX, TMC2, NOTCH2NLA,
KIAA2012, ZNF28, NCAPG, RP11-226E21.4, ULK4, OR7A5, SIAH1, GPRIN3, NUP155, ZNF451, LHX4, RAB11FIP1P1, ZNF250, ELMO1, TJP1, HMBOX1, KLF12, ZNF124, ZNF292, ZNF445, RMP64, TBC1D32, ANKEF1, INTS4P1, MCPH1,
BPTF, DGKH, CCDC83, OBI1, GPATCH2, ASPM, POU2F1, ZSCAN12, BIRC6, DCP1B, IGSF11, KNOP1P2, LIFR, BRIP1, RASGEF1B, ESR2, RP11-592N21.1, ATF7IP, CSPP1, RP11-75A9.3, PCM1, ZNF850, KIF23, ZBTB8B, ZNF44

Transcription factor: SOX5 (SRY-box transcription factor 5)
